# canonical Wnt signaling pathway involved in osteoblast differentiation

Organism: Homo sapiens
Source: miEAA, miRPathDB GO Biological process mature

microRNAs (1):
- hsa-miR-215-5p
